microRNA set: ubiquitin binding (GO:0043130)
Species: Mus musculus
Database: miEAA, GO Annotations indirect mature

microRNAs (140):
mmu-miR-1192, mmu-miR-136-5p, mmu-miR-124-3p, mmu-miR-16-5p, mmu-miR-743b-3p, mmu-miR-717, mmu-miR-669n, mmu-miR-466d-5p, mmu-miR-15b-5p, mmu-miR-1928, mmu-miR-873a-5p, mmu-miR-26a-5p, mmu-miR-7b-5p, mmu-miR-29b-3p, mmu-miR-27b-3p, mmu-let-7b-5p, mmu-miR-1195, mmu-miR-667-3p, mmu-miR-181b-5p, mmu-miR-30c-5p, mmu-miR-5113, mmu-miR-5134-5p, mmu-miR-204-5p, mmu-miR-24-3p, mmu-miR-302d-3p,
mmu-miR-654-3p, mmu-miR-193a-3p, mmu-miR-466m-5p, mmu-miR-5119, mmu-miR-3110-5p, mmu-miR-466l-5p, mmu-miR-376c-3p, mmu-miR-297b-5p, mmu-miR-149-5p, mmu-miR-340-5p, mmu-miR-298-5p, mmu-miR-3075-5p, mmu-miR-3064-5p, mmu-miR-294-3p, mmu-miR-302a-3p, mmu-miR-17-5p, mmu-miR-129-1-3p, mmu-miR-323-5p, mmu-miR-362-5p, mmu-miR-129-2-3p, mmu-miR-297c-5p, mmu-miR-195a-5p, mmu-miR-466f-3p, mmu-miR-696, mmu-miR-322-5p,
mmu-miR-466k, mmu-miR-3108-5p, mmu-miR-871-5p, mmu-miR-466h-5p, mmu-miR-9-5p, mmu-miR-5135, mmu-miR-3087-3p, mmu-miR-1896, mmu-miR-1199-5p, mmu-miR-324-3p, mmu-miR-329-3p, mmu-miR-3085-3p, mmu-miR-3471, mmu-miR-150-5p, mmu-miR-34b-5p, mmu-miR-155-5p, mmu-miR-709, mmu-miR-291a-3p, mmu-miR-494-3p, mmu-miR-1907, mmu-miR-301b-3p, mmu-miR-541-5p, mmu-miR-140-5p, mmu-miR-23b-5p, mmu-miR-467f,
mmu-miR-466n-5p, mmu-miR-193b-3p, mmu-miR-302b-3p, mmu-miR-25-3p, mmu-miR-221-3p, mmu-miR-3473c, mmu-miR-20a-5p, mmu-miR-363-5p, mmu-miR-466q, mmu-miR-1971, mmu-miR-1981-5p, mmu-miR-23b-3p, mmu-miR-495-3p, mmu-miR-743a-3p, mmu-miR-362-3p, mmu-miR-297a-5p, mmu-miR-129-5p, mmu-miR-692, mmu-miR-155-3p, mmu-miR-546, mmu-miR-106a-5p, mmu-miR-450b-5p, mmu-miR-27a-3p, mmu-miR-15a-5p, mmu-miR-188-3p,
mmu-miR-295-3p, mmu-miR-20b-5p, mmu-miR-3060-3p, mmu-miR-665-3p, mmu-miR-503-5p, mmu-miR-30a-5p, mmu-miR-23a-3p, mmu-miR-877-5p, mmu-miR-466i-5p, mmu-miR-1197-3p, mmu-miR-1900, mmu-miR-3086-3p, mmu-miR-324-5p, mmu-miR-106b-5p, mmu-miR-497a-5p, mmu-miR-5123, mmu-miR-222-3p, mmu-miR-758-3p, mmu-miR-1264-3p, mmu-miR-3470b, mmu-miR-669f-3p, mmu-miR-93-5p, mmu-miR-223-3p, mmu-miR-804, mmu-miR-19b-3p,
mmu-miR-425-5p, mmu-miR-188-5p, mmu-miR-686, mmu-miR-3057-3p, mmu-miR-181a-5p, mmu-miR-669m-5p, mmu-miR-3089-5p, mmu-miR-5125, mmu-miR-5129-5p, mmu-miR-211-5p, mmu-miR-3071-5p, mmu-miR-493-3p, mmu-miR-350-3p, mmu-miR-466j, mmu-miR-182-5p
